Organism: Homo sapiens
Source: Harmonizome dataset Klijn et al., Nat. Biotechnol., 2015 Cell Line Gene Expression Profiles
Set type: cell line
Association: gene-cell line associations by differential expression of gene across cell lines
Measurement: gene expression by RNA-seq

High expression (762):
FBXO30 FUT1 GATM C1GALT1 SLC16A1 DCP1A CDC14B NUDT4B ZNF765 PSAT1 ENC1 CHAC1 KDM6A TANGO6 ZNF460 ZNF614 MBIP YTHDF1 SOCS2 GSTM4 FAM135A FOXC1 TNS4 CLCN5 PPP2R5A
SKIL GMFB KLHL5 ASNS CD55 ACOT9 PIK3C2A DESI2 ERRFI1 IARS1 USP27X BMPR2 RPEL1 NUCKS1 SPPL2A PHLDB2 SH3D19 TSEN15 SPAG9 LRCH1 ZNF48 ROR1 PCK2 PPP1R2 AP4S1
USP38 SGPL1 SERINC3 SLC46A1 UNC5CL NEK4 GRPEL2 SPATA7 ZNF518A LURAP1L PARD6B FIRRM PVR CXADR GNPAT ROCK1P1 ZNF304 PTPN12 ZSCAN31 S100A10 MORC4 TJP1 E2F8 RAB5A MIOS
CYP2S1 VTN EPRS1 OCLN ANKRD36C KDELR1 USP54 HS2ST1 USP6NL SLC16A13 ZNF585B LCLAT1 KIAA0040 GAD1 AP1S3 ZNF543 ZNF761 ATF6 CARS1 ZNF600 EIF2S2 SLC7A7 LCA5 NUDT4 GRIN2D
PLRG1 MTHFD2 ZNF28 TOR1AIP2 GSTM1 GSKIP SERAC1 ANP32AP1 RASGRP1 BCAT2 ADD3 MAP2K4 TBC1D4 SLC2A1 INAVA CSNK2A3 RCC2 NUP54 PPP1R2B SLC1A5 SLC38A9 NECTIN2 SOX9 SLC71A2 MFHAS1
STRN3 ZNF850 NPIPA1 DCBLD1 PDLIM5 ZNF468 ZNF544 MAP1LC3B2 LRRC1 HSP90B1 BBC3 KLF6 ATXN1 CA13 ZNF776 STX17 ZNF615 ZNF322 REST CEMIP2 ITPKC BLTP3A ICMT-DT NOX1 SLC6A9
IQGAP2 DNAH6 SRGAP2B RNPEP HSF2BP ZNF836 EIF3CL ZNF112 TPM3P9 TMPPE GEMIN2 FLNB TM9SF3 MARS1 ATL2 FKRP PPP1R15B ZNF223 ZNF749 TGIF1 ZNF132 SAE1 ZNF134 DTNB STK24
ZNF613 SERPINB6 RELL1 GPATCH2 ZNF585A FRMD4B YWHAB ZNF670 MAL2 CEBPG SIM2 CNIH1 MTHFD1L ZNF507 SLC9A7 MYADM CRYBG2 LIN9 AXIN2 PPP2R1A LGMN NEDD9 VEZT LOC100506990 USP27X-DT
EPB41L1 DNA2 RHPN2 EVI5 ZXDB HES1 GARS1 ANKRD27 UFL1 CTH SNX5 STK35 TUBGCP3 ZNF805 CEP76 EPHA4 GPT2 CEP135 SAV1 UBE2MP1 ARG2 ZNF17 LRRC42 GASK1B SARM1
EGLN3 PRSS8 NUP133 ZNG1F SRP54 STYX LOC100652894 ZNF226 ATF3 SLC12A2 H1-0 ZNF567 AUNIP GNAQ DCUN1D3 SLC2A3 XRN2 AGA CAP1 GP6 SEPTIN10 NCKAP1 ZNF772 TBC1D19 ZNF30
PP2D1 HNRNPA2B1 SNW1 ZNF180 LRRC56 CDKN3 DMKN ANXA3 S100A11 FUT2 MELK YES1 FCF1 SCFD1 MTMR6 PSMA3 RPL23P8 SYDE2 FOXP1 GFPT1 BCL2L1 LSM14A FAM47E SGTB BROX
FKBP3 XRCC4 ZNF391 PAQR8 ITSN1 NOMO3 ZNF320 GCC2 TRAPPC6B CHIC2 NAA30 NLN TMC5 UBTD2 ZNF607 CGN GINS1 SNORD67 G2E3 RUMY1 CLCN4 SLIRP-OT1 SOWAHC ADD3-AS1 B3GNT2
MAP3K1 FRMD5 PKP2 DYNC1I2 ECT2 EGLN1 PARP2 SERPINB1 CDC42 CEP120 LOC644936 LINC00630 ZNF283 THOC1 ZNF616 ARL8A PHACTR2 WWP1 RBCK1 AMD1 ORC2 STRN4 MIA2 EXD2 ZNF410
GCH1 ARL5B TOGARAM1 ZNF45 NPIPA3 LOC344967 CYSTM1 SPTLC2 SNX14 SLC16A4 FBXO38 PLEKHG3 ZNF146 VPS54 NOSTRIN TNIK SH3RF1 ZSCAN12P1 RAB8B ZNF888 CENPV ZNF155 ANAPC1 CSNK1G3 ANP32CP
NOMO2 GARRE1 RBBP5 ITGA2 EXOC5 RHOBTB3 RALGPS1 TRPM7 USP53 ZNF442 ZNF417 IDH1 BLZF1 MPZL3 ZNF432 FAT1 CCNK SNORD98 PLEKHG1 SUSD1 ZC3H14 PPP4R3A FBXO34 C4orf36 AJUBA
USP14 SH3BGRL2 BTBD8 BARD1 IFT52 CADPS2 CDC42BPA ZNF816 SMIM13 NUBPL TAS2R68P CCDC175 TOM1L1 NPIPA5 IARS2 NUP43 DHDH KIFAP3 CHMP4A PSPH PLB1 MIR4263 ZNF780A PPP2R2A PELI2
EIF4G2 UBA2 FSAF1 SLX4IP VSIG10 TES APOBEC3A MPIG6B CLOCK SLC35D2 PDLIM1 HNRNPUL1 LOC649330 SLC19A2 PRDM11 FAM76A ADAR KLF4 SMARCAD1 ZNF571 LBR RAB11FIP2 PAPOLA IFT88 ZNF527
DUSP16 DRC8 TOP1P1 PXDC1 CCNJ SUMO1P3 NFE2L2 KIAA0825 TPR HNRNPCL1 CIMIP7 YARS1 PPP1R15A ETV3L CRIP1 H3P6 HNRNPU NUP50 WDR97 ZCCHC8 NCOR1 ZNF841 LOC341056 SARS1 RRBP1
BTBD10 PRAG1 ZFP36 PTPRA PDIA3 NENF SMG1P2 CCNC NAA35 RNF39 VIPAS39 TMEM41A KRAS KDM7A CPSF2 INHBE PATL1 CDC37L1 NKD1 CHP1 STK38L MED6 LOC124685 TOR1AIP1 PIK3C2B
JADE3 CLASP2 NPIPA2 MIER3 PPP1R36 CCZ1 FBXO11 ZDHHC2 ZDHHC6 SEL1L3 EXOC6 REC8 ZNF780B GPATCH1 BMP2K HEATR5A SGO1 APBB2 SIK1 ATP11A ZNF823 SNORD17 C19orf48P RASIP1 ZNF35
FLVCR1 SLC26A5 PTOV1-AS1 MIR4737 STPG4 TMEM131 BAMBI FUT4 ZMYND15 ZNG1B CD99P1 SLC7A1 LDLR SUCLA2 PRKCI CLDN7 MBNL2 REEP4 ZNF181 LRRC40 PSEN1 DHX9 JPX ITPRID2 EIF4E
DORIP1 NOSIP NHSL1-AS1 QNG1 ABHD6 EXOSC1 RHOA SRGAP2 TASP1 PROSER1 ZNF587 COQ8B PREP APOBEC3B PDCD2L SELENOI TNFRSF19 DLST CALM2 C9orf152 PIK3R1 CAPNS1 RCOR1 PLLP LILRB3
BMPR1A MAGI1 LSR CCNE1 FAM169A UBA6 ZNF595 DNMT3B KIF21B TTC5 KLF5 UBE2E1 RAB3GAP1 ADSS2 ACVR2A ARHGAP5 ATP9A PIH1D1 HOXB9 FLNB-AS1 IREB2 ARHGAP35 CD2AP SNORD43 ZNF620
EXOSC8 SHTN1 ZBTB32 OVOL3 ZNF227 CLCN3 TNKS2 BCL2L15 NHS CASP3 ZBED3 RALGAPA2 SH3GLB1 RAD54B APOC1 RASGRP3 LOC100652897 METTL15 TRAPPC13 NKAP SCYL2 PATJ LPAR2 METTL25 NR1D2
MCUR1 ARFIP1 SMARCA5 GRAMD1A TAGLN RAB14 PARG DDX52 MMS22L VIL1 METTL18 AGPS SNORD103A DLGAP5 ZNF350 PSMD8 OSBPL10 ZNF564 DENND4C FZD7 RRP15 UBR2 SDE2 YWHAE TMEM183BP
RHOU MYL9 XPOT MAP3K21 PPP5C RNF41 CCDC192 PRKD2 BCLAF3 KLC1 GTF2A1 IBTK PTPN4 TPM4 GRID2IP RALGAPB IFFO2 LOC100507437 SNRPGP15 UQCRBP1 OSBPL8 ARID5B HOOK3 GNAI3 SYNJ2BP
CBFB AHCTF1 SPTBN1 LIMS1 IQGAP1 ZNF140 PPP2R5C LOC100130746 KIF5B ZBTB21 LINC02901 ZNF211 RNF43 TPM3 KLHL28 TMED10 PHOX2A CREB5 ARHGAP12 UBOX5-AS1 SESN2 C19orf73 BTF3L4 WAPL C3orf52
ALDH7A1 EXPH5 SP3 ATP5F1EP2 ZSCAN32 EIF4E2 STIL WDR41 RCHY1 ADAM9 ACBD6 CALM3 PTPRK MYRF RESF1 TGM1 AOPEP COP1 ZNF26 DIAPH3 TLN2 MB21D2 PRRC2C YWHAEP1 SPRED1
CTBP2 EPPK1 NOMO1 KLHL12 GRB7 ZNF264 FBXW4P1 CEACAM1 MIA3 ATAD1 TCP11L2 XPO1 RALGAPA1 KPNA6 ZRANB1 PIWIL4 PSPC1 PPM1A HAPSTR1 TEX19 AARS1 GRHL3 EEA1 CDYL CASP6
ANKRD31 ZBTB8A POLR3F MLH3 FRK NGDN TMEM63A CNN2 GSK3A SLC43A2 PNKP SLC39A14 ERCC2 TANC1 ZNF792 PPL ABCB10 RABL2B ILF2 USP3 TTC13 SRSF10 PTPN21 ZNF808 LOC401010
H19 MYH14 SHKBP1 CDHR5 BLOC1S5-TXNDC5 TIGD4 TMEM165 RSL24D1 USP8 VWA1 DEK N4BP2

Low expression (676):
SHPRH, ZNF669, DDHD1, IDS, ZNF480, SEPTIN6, TDRKH, FZD1, LOC286190, TAF9B, PSMD5, PHF19, HSD17B12, SHISA4, CDKL1, FLJ37035, LOC100507557, POFUT4, LACTB2, ANXA5, LINC00674, SH2B2, PBDC1, LOC283038, NUDT19,
LRRC69, SLC25A4, CSPG5, SLC36A4, POLR2J4, RELA, MLYCD, PAOX, ITM2C, POMT1, HYLS1, TBCEL, ENO2, TRAF1, SCOC-AS1, GSEC, SLC26A11, MAPK12, AMPD3, LOC284023, CLDND2, DBN1, PGPEP1, SGSH, FBXO44,
RETREG2, PARD6G-AS1, ATP6V0E2, CCDC124, ANO7, DDA1, CD27-AS1, ZNF773, HIP1, RAVER1, PAIP2B, PTPRG-AS1, LRIF1, FAM89B, TNRC6C, LINC00667, C1orf216, ERFE, RDX, MTCL2, MPV17, NPFF, AP1M1, ZNF559, AUP1,
PNPLA6, FNDC5, CUTA, LOC100128077, ARL6IP4, CIAO1, ZNF530, DRAP1, FADS1, HLTF, LINC00662, NCDN, CPLANE1, PLXND1, ELOVL5, QKI, ZNF559-ZNF177, HTRA2, NRSN2, FAM89A, SGSM3, HOXA-AS3, RPL10, CFAP20DC, LOC100505932,
SLC2A6, VPS28, SNORA55, LOC100287290, FBXO41, CILP2, NDUFB4, PALS2, EP300, LINC02693, DDX41, FAM174A, SLC7A6OS, UBE2E2, HOMER2, BRD2, UBTF, SLC24A5, RAB15, CLPTM1L, SNX9, MECP2, GATD1, SH3PXD2A, LINC01816,
WHRN, ZNF718, MTMR4, BBS5, SLC25A42, HMGA1P4, EGFL7, LUC7L2, DAZAP2, LOC100130331, RUNDC3A, SYNM, PIP4P2, NARF-IT1, CDC42EP3, CASKIN1, MIR4653, LOC100129215, GATA2, BAHD1, RNF130, MATK, CHIC1, GALNT11, ZNF177,
UBE2D4, VGF, TNK2, FBXL9P, SLC39A8, CDIP1, DUSP5, ST3GAL1, LOC100129148, SPACA9, MIR548AA1, PRXL2A, TAPBPL, TERF2IP, ZNF845, TPBG, ZFYVE27, CELF3, LOC145783, DRD4, SNHG9, PDCD4-AS1, ABHD8, SNORA5A, STX10,
TTLL7, AK2, EIF5A2, SRRM3, PCLO, PHGDH, MPLKIP, GLIDR, MYH10, FN3K, FN3KRP, TEPSIN, TMUB2, SNX32, ST3GAL4, SAFB2, GPR156, PRADC1, MIR1281, LRP12, RNASEH2C, HACL2, RTL8C, VLDLR, OSBPL6,
MIR570HG, LINC01431, HIVEP2, B3GAT3, CHFR, UCK1, NDUFB7, MBD2, B4GALNT1, BRAT1, PPIE, HSF1, EXOSC4, COX8A, TFAP2E, TMEM145, NUP210, BDH1, LOC100506674, TMEM65, CEP63, ATP6V0B, POLR3H, ZNRD2-DT, OSBP2,
CCDC149, TNRC6B, DNAJC4, SCRN1, RITA1, RTL8A, HCN2, POLD2, STPG3, SPIRE1, OLFML2A, SCRN3, MSX1, HUWE1, ADAMTS7, FKBP11, RNF125, SNORD14E, CARNS1, DNAJA3, DCHS1, ME1, HOXA3, TRIM9, MAGED1,
FAHD1, GFOD3P, MST1P2, RFX5, LARP6, LOC100128164, TTC23L, RNF144A, STARD13, NEURL1B, SLC39A6, ARTN, LOC100134091, MLF1, TRIB3, WFIKKN1, DCAKD, RUSF1, PPM1E, SLC6A8, GPR135, LOC100653061, ZNF419, GRB2, BMS1,
ZNF271P, KHDRBS3, ADAM22, MSANTD4, LOC100507250, PRKAR2A-AS1, CPQ, TRIR, SCML2, LINC00957, PHKA1, LOC100289097, CEMP1, IER3IP1, PFN2, ARHGEF26, FAM171B, GNPTG, NAV1, VWA5B2, PCDH12, LOC100507554, SART1, ENY2, CLDN20,
CATSPERE, NDUFB2-AS1, ETFB, DAPK1, PIN1, RND2, MAP3K12, LOC100507487, KLHL41, KCNH4, FGD1, TECTA, EID1, FGD5, SLC5A2, FAM43A, PLD1, FAAP100, TRMT1, PSMC5, IGHMBP2, FRG1BP, ULK2, GPSM1, PROS1,
PNKD, LSM4, SLC23A1, ANKRD52, PSMG3, LOC646903, SLC26A10P, NETO2, TREX1, PTPN18, RAB6B, TXNL4A, VSIR, NAA38, TCN2, LOC286367, LOC100507156, HLA-C, TXNRD3, ORAI2, MEPCE, PCAT6, TAMALIN, MIR590, ATP1A3,
FAM174C, HGS, UCN, SAC3D1, BACH2, SLC35B2, NCBP2, PMEPA1, COQ5, RUNX2, PRMT7, LMAN1, PHF1, REEP2, ZNF681, OBSL1, ROBO1, LRRC74BNL, TCTA, TUT1, OBSCN, WASF1, SNORD58B, MRPS22, AMPD2,
ROM1, UBE2E3, DLX1, COMMD9, CRAT, ZFP91, NABP2, MPV17L2, ACO2, TEX261, DCBLD2, PPIC, TSC22D3, SCG5, ZNF738, PRPS1, LY6G5C, SNPH, RNF157-AS1, USP30-AS1, RAB42, ANP32A-IT1, KLHL21, CFAP221, PGS1,
HK1, GAB3, SAMD14, ACAA2, RING1, THBS2, FLYWCH1, SSNA1, CEP131, FREY1, ZNF610, DNHD1, RUBCN, HDGFL3, NDUFV1, DPM2, MTCP1, A4GALT, PODXL2, SCUBE3, TEN1-CDK3, CATSPERD, ZHX3, CTSF, ZNF649,
CYB5D2, ZKSCAN3, FBXW5, RPL17-C18orf32, SLC25A27, ENG, MAP3K15, TAFAZZIN, CTSL, TTC14, SS18, HEXA-AS1, TMEM138, AMIGO1, CRTC2, ZER1, GOLIM4, FHL1, SLC35E1, FGF7P3, MRPS34, TIMMDC1, GPHN, LOC100129033, SUGP2,
COMMD4, FAM86HP, BAD, ZFPL1, MRPL33, MFSD1, MAPT, MPP1, SHC4, LOC554249, NINL, RAB38, TIMM21, RPL17, RXRB, LETMD1, CLGN, TSR3, RFLNB, ABHD14B, SCAMP1-AS1, HIC1, SEPTIN3, LOC100130172, ZNHIT1,
APPBP2, SNORA21, CCDC106, CYP1B1, PHKA2, HIVEP3, CXXC1, FAM20A, COG1, ACE, BBLN, POLE4, PAPSS2, NDUFAF3, STOM, CYCS, POLM, CMC4, PDXP, PARD6G, CHD9, MED22, KCTD7, CHST15, PLOD2,
PLPPR3, HERC2P10, CORIN, URM1, KCNH2, ANGPTL4, EIF3G, GDF11, SELPLG, AS3MT, FARSA, MT-TS1, OGFOD2, KYAT1, CCDC17, P2RY11, GAREM2, MBLAC2, NEU1, ZFP91-CNTF, ZKSCAN1, SLX1A-SULT1A3, NIBAN1, FBXO17, AP2M1,
FAM168B, SNORA17B, RASA3, CERK, LOC100653137, FARP1, ACAD10, ATP5MC2, FGFR1, LINC01465, TTC17, PNMA2, SMC1B, SRPRB, SLC4A3, CPTP, TRAF7, LPCAT2, SH2B1, IPO13, ZNF76, MIB2, ZFAT, NDUFS6, ANKRD33B,
RTCA-AS1, UNKL, AGBL5, LOC283693, ZFAND2A, TMEM208, CHST6, BCL6B, L3HYPDH, H2AC15, PTPRS, GIT1, CDON, EXOC7, RNF157, STARD4-AS1, THOP1, NUBP2, AGPAT1, NDUFB2, CALHM2, TYK2, SCARNA9, FMNL3, TFDP2,
PMP22, LUZP6, MTPN, EIF2B1, MAF1, PRICKLE1, DNAH14, ACTL10, BANF1, MRPS25, MAP3K11, SLC5A3, ELK1, NSG1, SMARCC2, NSUN5, SNHG20, RSPH4A, BACE1, INO80B-WBP1, BRMS1, TMCC3, RASSF2, ADAMTSL4, BNIP3,
CERS4, P3H3, MIR106B, ADSL, MIF-AS1, LOC100505771, FTSJ3, RAB3A, WNK2, CHCHD2, SHOX2, PJVK, MXRA7, AASS, ISYNA1, FKBP2, FERMT2, KBTBD4, ORMDL1, MIF, EMD, AMDHD2, LOC283887, RAB1B, NUDT1,
BOP1, MRPL17, TRIM27, TUBB6, ARMC6, DHX40, DNAJB13, ATP5MC1, H2AZ2, FNDC8, NPTXR, C19orf38, DHFR, PHLDA3, SAMTOR, ELOF1, H1-10-AS1, FBXW8, CNIH2, CIBAR1, CHST3, PLEKHO1, ASF1B, LOC646471, FSTL1,
LIX1L, TRMT2A, MDC1, SGCE, FHOD3, C15orf62, WIPF1, UNK, KATNAL2, ULBP2, GPR137, ASB6, MAP2K7, FAT2, DERL1, PPP1R9B, ERGIC1, CTDP1, FAM174B, IRAK1, DPH2, TRERF1, C1S, ZNF213-AS1, VMO1,
KCNK6

Gene list: AGS
